contractures, pterygia, and spondylocarpotarsal fusion syndrome
Saccharomyces cerevisiae S288C, Alliance of Genome Resources disease annotations

A syndrome that is characterized by permanently bent fingers, short stature, rocker-bottom or club feet, joints that are bent in a fixed position, union or webbing of the skin between the fingers, and/or webbing of the neck, inside bend of the elbows, back of the knees and armpits.

Identifier: DOID:0080110
Synonyms: Contractures, Pterygia, and Spondylocarpotarsal Fusion Syndromes; Escobar syndrome; EVMPS; familial pterygium syndrome; multiple pterygium syndrome; multiple pterygium syndrome, Escobar type
Parent terms: is a dysostosis; is a syndrome; is a malignant hyperthermia; is a Skin Abnormalities; is a Contracture; is a Multiple Abnormalities
Child terms with annotated genes: contractures, pterygia, and spondylocarpotarsal fusion syndrome 1A (1); contractures, pterygia, and spondylocarpotarsal fusion syndrome 1B (1)
Evidence codes: IEA electronic annotation

Associated genes (1):
- TPM1 (tropomyosin TPM1): implicated via orthology, IEA based on TPM2 (Hsa)

Further genes annotated to more specific terms (1):
MYO1
